# autoimmune thrombocytopenia

Organism: Homo sapiens
Source: Harmonizome dataset HPO Gene-Disease Associations
Set type: phenotype
Association: gene-phenotype associations by mapping disease genes to disease phenotypes
Measurement: association by data aggregation

Genes (8):
- ACP5 (acid phosphatase 5, tartrate resistant)
- ADA (adenosine deaminase)
- CASP10 (caspase 10)
- FAS (Fas cell surface death receptor)
- FASLG (Fas ligand)
- GALC (galactosylceramidase)
- KMT2D (lysine methyltransferase 2D)
- PNP (purine nucleoside phosphorylase)

Link: http://compbio.charite.de/hpoweb/showterm?id=HP:0001973
